# Nr5a1

Organism: Mus musculus
Source: miEAA, TransmiR Transcription factors precursor

microRNAs (7):
mmu-let-7g, mmu-mir-12191, mmu-mir-186, mmu-mir-677, mmu-mir-6900, mmu-mir-6930, mmu-mir-7008
